Organism: Caenorhabditis elegans
Source: Gene Ontology annotations
Aspect: biological process
Evidence codes: IMP mutant phenotype

Genes annotated directly (1):
- fbxl-1 (F-box/LRR-repeat protein fbxl-1): involved in, IMP

GO term: defecation rhythm
The rhythmic process of defecation that consists of an intestinal oscillator which regulates calcium waves. These waves in turn control a stereotypical, three-part pattern of muscle contractions. In some organisms, defecation can recur with a regularity more frequent than every 24 hours. For example, in a well-fed Caenorhabditis elegans, the defecation motor program occurs approximately every 45 seconds, and is temperature- and touch-compensated.
Identifier: GO:0035882
Synonyms: defecation cycle; defecation motor program; DMP
Parent terms: is a ultradian rhythm; part of defecation
